# positive regulation of ferroptosis

Organism: Bos taurus
Source: Gene Ontology annotations
Aspect: biological process
Evidence codes: IBA biological aspect of ancestor; IEA electronic annotation; ISS sequence or structural similarity

Any process that activates or increases the frequency, rate or extent of ferroptosis.

Genes annotated directly (2):
- PRKCB (protein kinase C beta): involved in, ISS
- TMEM164 (transmembrane protein 164): involved in, IEA; ISS; IBA

Genes annotated directly: involved in, IEA (4):
DHCR7, HDAC3, KCTD10, PCK2

Identifier: GO:0160020
Parent terms: is a positive regulation of programmed cell death; is a regulation of ferroptosis
Regulates: positively regulates ferroptosis
